Phenotype: oxoglutarate dehydrogenase (succinyl-transferring) activity
Species: Danio rerio
Database: ZFIN single-gene phenotypes, by affected structure or process
Description: Catalysis of the reaction: N(6)-[(R)-lipoyl]-L-lysyl-[dihydrolipoyllysine-residue succinyltransferase] + 2-oxoglutarate + H+ = N(6)-[(R)-S(8)-succinyldihydrolipoyl]-L-lysyl-[dihydrolipoyllysine-residue succinyltransferase] + CO2.
Identifier: GO:0004591
Synonyms: oxoglutarate dehydrogenase (lipoamide) activity
Parent terms: is a oxidoreductase activity, acting on the aldehyde or oxo group of donors, disulfide as acceptor
Aspect: molecular function

Genes whose perturbation gives this phenotype (1):
- dldh (dihydrolipoamide dehydrogenase): (decreased occurrence) dldh<cri3/cri3> (AB) ZDB-PUB-240821-5
